microRNA set: GO0004003 atp dependent dna helicase activity
Species: Mus musculus
Database: miEAA, miRWalk GO mature

microRNAs (6):
mmu-miR-136-5p, mmu-miR-541-5p, mmu-miR-124-3p, mmu-miR-149-5p, mmu-miR-223-3p, mmu-miR-324-3p
